Organism: Drosophila melanogaster
Source: Alliance of Genome Resources curated wild-type expression

Genes expressed here (4):
- ap (apterous): (adult stage, in situ reporter) PMID:18403201; (adult stage, immunohistochemistry) PMID:23783517
- ey (eyeless): (adult stage, in situ reporter) PMID:18403201
- ort (ora transientless): (adult stage, in situ reporter) PMID:18957224; (adult stage, in situ reporter) PMID:23783517
- toy (twin of eyeless): (adult stage, immunohistochemistry) PMID:23783517

Further genes annotated to more specific terms (11):
CG11155, ChAT, clumsy, DIP-delta, DIP-eta, DIP-gamma, DIP-theta, Grik, KaiR1D, VGlut, Vsx1

Structure: transmedullary neuron Tm5
Transmedullary neuron that terminates in lobula layer 5 with bleb-type arborizations. It displays fine arborizations in medulla layers M3 and M6 and other, depending on the subtype. It has bleb-type terminals in layers M6 and M8. It has three subtypes.
Identifier: FBbt:00003793
Synonyms: Tm5
Parent terms: is a transmedullary neuron; is a secondary neuron
Child terms with annotated genes: transmedullary neuron Tm5a (4); transmedullary neuron Tm5b (5); transmedullary neuron Tm5c (8)
